Organism: Homo sapiens
Source: miEAA, miRPathDB GO Molecular function mature

microRNAs (2):
hsa-miR-486-3p, hsa-miR-10b-5p

microRNA set: interleukin-2 receptor binding
